Organism: Homo sapiens
Source: Harmonizome dataset PFOCR Pathway Figure Associations 2023
Set type: pathway

Genes (10):
- EIF4B (eukaryotic translation initiation factor 4B)
- IRS2 (insulin receptor substrate 2)
- TSC2 (TSC complex subunit 2)
- TSC1 (TSC complex subunit 1)
- PTEN (phosphatase and tensin homolog)
- NF1 (neurofibromin 1)
- MTOR (mechanistic target of rapamycin kinase)
- IGF1R (insulin like growth factor 1 receptor)
- IRS1 (insulin receptor substrate 1)
- RHEB (Ras homolog, mTORC1 binding)

Set: PMC2756045__F3
LKB1-AMPK pathway: metabolism and growth control in tumor suppression (Pathway Figure Optical Character Recognition, )
Study: PMC2756045
Link: https://pfocr.wikipathways.org/figures/PMC2756045__F3.html
